Organism: Rattus norvegicus
Source: Rat Genome Database, Mammalian Phenotype annotations

Genes whose perturbation gives this phenotype (1):
- Dsg4 (desmoglein 4): PMID:15617564

Phenotype: hyperkeratosis
thickening of the horny layer of the epidermis
Identifier: MP:0001242
Synonyms: epidermal hyperkeratosis; thickened cornified layer; thickened horny layer; thickened stratum corneum; thicker cornified layer; thicker horny layer
Parent terms: is a abnormal epidermis stratum corneum morphology
